fungal-type cell wall biogenesis
Candida parapsilosis CDC317, Gene Ontology annotations

A cellular process that results in the biosynthesis of constituent macromolecules, assembly, and arrangement of constituent parts of a fungal-type cell wall. The fungal-type cell wall contains beta-glucan and may contain chitin.

Identifier: GO:0009272
Parent terms: is a cell wall biogenesis; is a fungal-type cell wall organization or biogenesis
Child terms with annotated genes: fungal-type cell wall polysaccharide biosynthetic process (3); ascospore wall biogenesis (1); fungal-type cell wall beta-glucan metabolic process (5)
Aspect: biological process
Evidence codes: IEA electronic annotation; IMP mutant phenotype

Genes annotated directly (3):
- ROM2 (Rho family guanine nucleotide exchange factor): acts upstream of or within, IEA
- OCH1 (Och1p): acts upstream of or within, IMP PMID:27014229
- PKC1 (protein kinase C): acts upstream of or within, IEA

Further genes annotated to more specific terms (5):
- CPAR2_700340 (17-beta-hydroxysteroid dehydrogenase-like protein)
- FKS1
- PGA4 (1,3-beta-glucanosyltransferase)
- PHR2 (1,3-beta-glucanosyltransferase)
- XOG1 (glucan 1,3-beta-glucosidase)
